# Activated tissue resident memory CD4+ T cell, Airway

Organism: Homo sapiens
Source: CellMarker 2.0
Tissue: Airway
Condition: normal

Marker genes (4):
- FAS (Fas cell surface death receptor): reported as CD95; experiment (PMID 33765436)
- CD28 (CD28 molecule): experiment (PMID 33765436)
- PDCD1 (programmed cell death 1): reported as PD-1; experiment (PMID 33765436)
- CD4 (CD4 molecule): experiment (PMID 33765436)

Papers: Longitudinal profiling of respiratory and systemic immune responses reveals myeloid cell-driven lung inflammation in severe COVID-19. Immunity 2021 (PMID 33765436)
